Organism: Homo sapiens
Source: Harmonizome
curated annotations of genes with biological processes

regulation of blood vessel branching: CTNNB1, CTNND1, FGF13, MDK, SIRT6, VEGFA
Golgi calcium ion transport: ATP2C1, TMEM165
  The directed movement of calcium ions (Ca2+) into, out of or within the Golgi apparatus. (Gene Ontology, GO_0032472)
glutathione transmembrane transport: ABCC1, ABCC5, SLC13A3, SLC25A39
negative regulation of filopodium assembly: ARHGAP44, NRXN1, PRKCD, SRGAP2C
  Any process that stops, prevents, or reduces the frequency, rate or extent of the assembly of a filopodium, a thin, stiff protrusion extended by the leading edge of a motile cell such as a crawling fibroblast or amoeba, or an axonal growth cone. (Gene Ontology, GO_0051490)
regulation of inositol trisphosphate biosynthetic process: GPER1, LHCGR, P2RY6
  Any process that modulates the frequency, rate or extent of the chemical reactions and pathways resulting in the formation of inositol trisphosphate. (Gene Ontology, GO_0032960)
negative regulation of glucosylceramide biosynthetic process: PRKAA1
  Any process that stops, prevents, or reduces the frequency, rate or extent of the chemical reactions and pathways resulting in the formation of glucosylceramide. (Gene Ontology, GO_0046318)
negative regulation of endothelial cell chemotaxis: CXCL13, NOTCH1, SLC48A1, THBS1
  Any process that stops, prevents or reduces the frequency, rate or extent of endothelial cell chemotaxis. (Gene Ontology, GO_2001027)
regulation of phosphatidylinositol biosynthetic process: HTR2A, HTR2B, HTR2C, PDGFA, PDGFB
  Any process that modulates the frequency, rate or extent of the chemical reactions and pathways resulting in the formation of phosphatidylinositol. (Gene Ontology, GO_0010511)
negative regulation of lncRNA transcription: WDR82, ZC3H4
positive regulation of presynapse assembly: NRXN1
negative regulation of fatty acid beta-oxidation: AKT1, ETFBKMT, MFSD2A, PLIN5
  Any process that stops, prevents, or reduces the frequency, rate or extent of fatty acid beta-oxidation. (Gene Ontology, GO_0031999)
regulation of mast cell chemotaxis: PGF, RIN3, VEGFA, VEGFB, VEGFC, VEGFD
  Any process that modulates the rate, frequency or extent of mast cell chemotaxis. Mast cell chemotaxis is the movement of a mast cell in response to an external stimulus. (Gene Ontology, GO_0060753)
positive regulation of podosome assembly: CSF2, FSCN1, IL5, NCAPG, TNF, TOX4
  Any process that activates or increases the rate or extent of podosome assembly. (Gene Ontology, GO_0071803)
negative regulation of microvillus assembly: RAP1GAP
  Any process that stops, prevents or reduces the frequency, rate or extent of microvillus assembly. (Gene Ontology, GO_1903697)
ferroptosis: NINJ1
peptidyl-arginine omega-N-methylation: NDUFAF7
  The addition of a methyl group onto a terminal nitrogen (omega nitrogen) atom of an arginine residue in a protein. (Gene Ontology, GO_0035247)
positive regulation of neurofibrillary tangle assembly: APOE, CLU
  Any process that activates or increases the frequency, rate or extent of neurofibrillary tangle assembly. (Gene Ontology, GO_1902998)
negative regulation of metalloendopeptidase activity: RECK, TIMP3
negative regulation of chaperone-mediated autophagy: CTSA, SNCA, SNRNP70
negative regulation of neurofibrillary tangle assembly: SORL1
  Any process that stops, prevents or reduces the frequency, rate or extent of neurofibrillary tangle assembly. (Gene Ontology, GO_1902997)
positive regulation of base-excision repair: FAM168A, RPS3
mitochondrion migration along actin filament: MYO19
regulation of dipeptide transmembrane transport: CA2, SLC26A6
  Any process that modulates the frequency, rate or extent of dipeptide transmembrane transport. (Gene Ontology, GO_2001148)
positive regulation of endosome organization: SYNJ1
magnesium ion transmembrane transport: MRS2, SLC41A1, SLC41A3, TMEM94, TRPM6
protein kinase C signaling: PRKCA, PRKCB, SLC26A6
  A series of reactions, mediated by the intracellular serine/threonine kinase protein kinase C, which occurs as a result of a single trigger reaction or compound. (Gene Ontology, GO_0070528)
negative regulation of metallopeptidase activity: C1D, RECK, TIMP1, TIMP2, TIMP3
positive regulation of deacetylase activity: CREB3L4
  Any process that activates or increases the frequency, rate or extent of deacetylase activity, the catalysis of the hydrolysis of an acetyl group or groups from a substrate molecule. (Gene Ontology, GO_0090045)
positive regulation of actin filament binding: ABL1
negative regulation of guanylate cyclase activity: RD3
  Any process that stops, prevents, or reduces the frequency, rate or extent of guanylate cyclase activity. (Gene Ontology, GO_0031283)

Collection: GO Biological Process Annotations 2025
